regulation of stem cell division
Canis lupus familiaris, Gene Ontology annotations

Any process that modulates the frequency, rate or extent of stem cell division.

Identifier: GO:2000035
Synonyms: regulation of stem cell renewal
Parent terms: is a regulation of cell division
Regulates: regulates stem cell division
Child terms with annotated genes: regulation of somatic stem cell division (1)
Aspect: biological process
Evidence codes: IBA biological aspect of ancestor; IEA electronic annotation

Genes annotated directly (3):
- EVI2B (ecotropic viral integration site 2B): involved in, IBA; IEA
- SFRP2 (secreted frizzled related protein 2): involved in, IEA
- SMYD5 (SMYD family member 5): involved in, IEA

Further genes annotated to more specific terms (1):
LBH
